22q11 partial monosomy syndrome
Homo sapiens, DisGeNET, curated associations

UMLS: C3266101
Class: Disease or Syndrome

Associated genes (9):
- TBX1 (T-box transcription factor 1): score 0.31; ORPHANET; 1 papers
- ARVCF (ARVCF delta catenin family member): score 0.30; ORPHANET; 0 papers
- COMT (catechol-O-methyltransferase): score 0.30; ORPHANET; 0 papers
- GP1BB (glycoprotein Ib platelet subunit beta): score 0.30; ORPHANET; 0 papers
- RREB1 (ras responsive element binding protein 1): score 0.30; ORPHANET; 1 papers
- HIRA (histone cell cycle regulator): score 0.30; ORPHANET; 1 papers
- UFD1 (ubiquitin recognition factor in ER associated degradation 1): score 0.30; ORPHANET; 0 papers
- SEC24C (SEC24 homolog C, COPII component): score 0.30; ORPHANET; 1 papers
- JMJD1C (jumonji domain containing 1C): score 0.30; ORPHANET; 1 papers
